Organism: Homo sapiens
Source: Probes & Drugs

Targets (5):
- AKR1B1 (aldo-keto reductase family 1 member B): biochemical pActivity 5.05
- AKR1B10 (aldo-keto reductase family 1 member B10): biochemical pActivity 6.11
- NR1I2 (nuclear receptor subfamily 1 group I member 2): agonist; biochemical pActivity 6.4
- NR1I3 (nuclear receptor subfamily 1 group I member 3): agonist, inhibitor; biochemical pActivity 6.17
- RXRA (retinoid X receptor alpha): inhibitor

Compound: (5BETA)-PREGNANE-3,20-DIONE
